GO term: molybdopterin-synthase sulfurtransferase activity
Species: Gallus gallus
Database: Gene Ontology annotations
Description: Catalysis of the reaction: [Molybdopterin-synthase sulfur-carrier protein]-Gly-Gly-AMP + [cysteine desulfurase]-S-sulfanyl-L-cysteine = AMP [molybdopterin-synthase sulfur-carrier protein]-Gly-NH-CH(2)-C(O)SH + cysteine desulfurase.
Identifier: GO:0061604
Parent terms: is a sulfurtransferase activity
Aspect: molecular function
Evidence codes: IEA electronic annotation

Genes annotated directly (1):
- MOCS3 (molybdenum cofactor synthesis 3): enables, IEA
